Organism: Homo sapiens
Source: Enrichr library lncHUB lncRNA Co-Expression
Set type: genes whose expression correlates most with the named gene across public RNA-seq samples
Resource: https://amp.pharm.mssm.edu/lnchub/

Genes (100):
- ADCY4 (adenylate cyclase 4)
- ADGRL4 (adhesion G protein-coupled receptor L4)
- AFAP1L1 (actin filament associated protein 1 like 1)
- ANGPT2 (angiopoietin 2)
- ANGPTL4 (angiopoietin like 4)
- APOLD1 (apolipoprotein L domain containing 1)
- ARHGEF15 (Rho guanine nucleotide exchange factor 15)
- ARL15 (ARF like GTPase 15)
- BCL6B (BCL6B transcription repressor)
- BMP1 (bone morphogenetic protein 1)
- CAVIN1 (caveolae associated protein 1)
- CAVIN3 (caveolae associated protein 3)
- CCM2L (CCM2 like scaffold protein)
- CD93 (CD93 molecule)
- CDH13 (cadherin 13)
- CDH5 (cadherin 5)
- CLEC14A (C-type lectin domain containing 14A)
- CMKLR1 (chemerin chemokine-like receptor 1)
- COL4A1 (collagen type IV alpha 1 chain)
- COL4A2 (collagen type IV alpha 2 chain)
- COPZ2 (coat protein complex I subunit zeta 2)
- COXFA4L2 (cytochrome c oxidase hypoxia associated subunit FA4L2)
- CYYR1 (cysteine and tyrosine rich 1)
- DIPK2B (divergent protein kinase domain 2B)
- DLL4 (delta like canonical Notch ligand 4)
- DYSF (dysferlin)
- ECSCR (endothelial cell surface expressed chemotaxis and apoptosis regulator)
- EGFL7 (EGF like domain multiple 7)
- EHD2 (EH domain containing 2)
- EHD4 (EH domain containing 4)
- ENG (endoglin)
- ESAM (endothelial cell adhesion molecule)
- ESM1 (endothelial cell specific molecule 1)
- EXOC3L1 (exocyst complex component 3 like 1)
- EXOC3L2 (exocyst complex component 3 like 2)
- F2RL3 (F2R like thrombin or trypsin receptor 3)
- FAM110D (family with sequence similarity 110 member D)
- FLT1 (fms related receptor tyrosine kinase 1)
- FLT4 (fms related receptor tyrosine kinase 4)
- FOLR2 (folate receptor beta)
- GIMAP1 (GTPase, IMAP family member 1)
- GIMAP1-GIMAP5 (GIMAP1-GIMAP5 readthrough)
- GIMAP5 (GTPase, IMAP family member 5)
- GIMAP8 (GTPase, IMAP family member 8)
- GJA4 (gap junction protein alpha 4)
- GNG11 (G protein subunit gamma 11)
- GPR4 (G protein-coupled receptor 4)
- GRB10 (growth factor receptor bound protein 10)
- HEYL (hes related family bHLH transcription factor with YRPW motif like)
- HSPA12B (heat shock protein family A (Hsp70) member 12B)
- HYAL2 (hyaluronidase 2)
- IKBIP (IKBKB interacting protein)
- IL3RA (interleukin 3 receptor subunit alpha)
- INSR (insulin receptor)
- ITGA1 (integrin subunit alpha 1)
- ITPRIP (inositol 1,4,5-trisphosphate receptor interacting protein)
- KDR (kinase insert domain receptor)
- KRTAP19-6 (keratin associated protein 19-6)
- LAMA4 (laminin subunit alpha 4)
- LDB2 (LIM domain binding 2)
- LDLRAD2 (low density lipoprotein receptor class A domain containing 2)
- MCAM (melanoma cell adhesion molecule)
- MMRN2 (multimerin 2)
- MT2A (metallothionein 2A)
- MYCT1 (MYC target 1)
- NGF (nerve growth factor)
- NOTCH4 (notch receptor 4)
- NRP1 (neuropilin 1)
- OLFML2A (olfactomedin like 2A)
- PCDH12 (protocadherin 12)
- PDGFB (platelet derived growth factor subunit B)
- PDGFD (platelet derived growth factor D)
- PEAR1 (platelet endothelial aggregation receptor 1)
- PECAM1 (platelet and endothelial cell adhesion molecule 1)
- PGF (placental growth factor)
- PLAC9 (placenta associated 9)
- PLSCR3 (phospholipid scramblase 3)
- PLVAP (plasmalemma vesicle associated protein)
- PRXL2C (peroxiredoxin like 2C)
- RAMP2 (receptor activity modifying protein 2)
- RASIP1 (Ras interacting protein 1)
- RBP7 (retinol binding protein 7)
- ROBO4 (roundabout guidance receptor 4)
- SCARF1 (scavenger receptor class F member 1)
- SH2B3 (SH2B adaptor protein 3)
- SH2D3C (SH2 domain containing 3C)
- SPEM3 (SPEM family member 3)
- TBXA2R (thromboxane A2 receptor)
- TGFA (transforming growth factor alpha)
- THSD1 (thrombospondin type 1 domain containing 1)
- TIE1 (tyrosine kinase with immunoglobulin like and EGF like domains 1)
- TMEM204 (transmembrane protein 204)
- TMEM255B (transmembrane protein 255B)
- TMEM88 (transmembrane protein 88)
- TNFRSF4 (TNF receptor superfamily member 4)
- TUBB6 (tubulin beta 6 class V)
- USHBP1 (USH1 protein network component harmonin binding protein 1)
- VEGFC (vascular endothelial growth factor C)
- VKORC1 (vitamin K epoxide reductase complex subunit 1)
- VWF (von Willebrand factor)

Gene list: LINC01704
